# cys

Organism: Homo sapiens
Source: Harmonizome dataset GeneRIF Biological Term Annotations
Set type: biological term
Association: gene-biological term associations from literature-supported statements describing functions of genes
Measurement: association by literature curation

Genes (58):
- ATP5F1A (ATP synthase F1 subunit alpha)
- CCS (copper chaperone for superoxide dismutase)
- TTR (transthyretin)
- FUT3 (fucosyltransferase 3 (Lewis blood group))
- HFE (homeostatic iron regulator)
- ADRB2 (adrenoceptor beta 2)
- PTPN22 (protein tyrosine phosphatase non-receptor type 22)
- WRN (WRN RecQ like helicase)
- GGT1 (gamma-glutamyltransferase 1)
- CRYGB (crystallin gamma B)
- AS3MT (arsenite methyltransferase)
- ACAT1 (acetyl-CoA acetyltransferase 1)
- APOA1 (apolipoprotein A1)
- ERCC2 (ERCC excision repair 2, TFIIH core complex helicase subunit)
- ASGR1 (asialoglycoprotein receptor 1)
- GHSR (growth hormone secretagogue receptor)
- CAT (catalase)
- KIT (KIT proto-oncogene, receptor tyrosine kinase)
- CUTC (cutC copper transporter)
- ALDH3A1 (aldehyde dehydrogenase 3 family member A1)
- HCAR1 (hydroxycarboxylic acid receptor 1)
- PLN (phospholamban)
- NFU1 (NFU1 iron-sulfur cluster scaffold)
- HTR2C (5-hydroxytryptamine receptor 2C)
- GPX7 (glutathione peroxidase 7)
- VWF (von Willebrand factor)
- TP53 (tumor protein p53)
- OGG1 (8-oxoguanine DNA glycosylase)
- APOA5 (apolipoprotein A5)
- TXN (thioredoxin)
- RTN4 (reticulon 4)
- F12 (coagulation factor XII)
- PDIA2 (protein disulfide isomerase family A member 2)
- SLC10A2 (solute carrier family 10 member 2)
- MAPK8 (mitogen-activated protein kinase 8)
- HSD3B1 (hydroxy-delta-5-steroid dehydrogenase, 3 beta- and steroid delta-isomerase 1)
- GLRA1 (glycine receptor alpha 1)
- CYGB (cytoglobin)
- RGS4 (regulator of G protein signaling 4)
- PRKN (parkin RBR E3 ubiquitin protein ligase)
- GGCX (gamma-glutamyl carboxylase)
- KCNQ3 (potassium voltage-gated channel subfamily Q member 3)
- ADGRE2 (adhesion G protein-coupled receptor E2)
- F3 (coagulation factor III, tissue factor)
- RTN4R (reticulon 4 receptor)
- CRYGC (crystallin gamma C)
- MBL2 (mannose binding lectin 2)
- DRD2 (dopamine receptor D2)
- CASP3 (caspase 3)
- AKR1B10 (aldo-keto reductase family 1 member B10)
- TXNRD1 (thioredoxin reductase 1)
- CST3 (cystatin C)
- CRYGD (crystallin gamma D)
- HTR3A (5-hydroxytryptamine receptor 3A)
- GNAS (GNAS complex locus)
- RGS16 (regulator of G protein signaling 16)
- APOE (apolipoprotein E)
- FRMD7 (FERM domain containing 7)
